microRNA set: DOCK6
Species: Homo sapiens
Database: miEAA, miRTarBase mature

microRNAs (3):
- hsa-miR-142-3p
- hsa-miR-335-5p
- hsa-miR-361-5p
